Organism: Homo sapiens
Source: Rat Genome Database disease ontology annotations
Evidence codes: EXP inferred from experiment; IAGP association of genotype and phenotype; IDA direct assay; ISO sequence orthology; ISS sequence or structural similarity

Genes annotated directly (3):
- ATP7A (ATPase copper transporting alpha): EXP from CTD PMID:11092760; IAGP from ClinVar; IAGP from OMIM; 77 more | severity, IAGP PMID:22074552
- CP (ceruloplasmin): EXP from CTD PMID:22243965
- LOX (lysyl oxidase): IDA PMID:8638917; ISS from MouseDO

Disease: Menkes disease
An inherited disorder of copper metabolism transmitted as an X-linked trait and characterized by the infantile onset of HYPOTHERMIA, feeding difficulties, hypotonia, SEIZURES, bony deformities, pili torti (twisted hair), and severely impaired intellectual development. Defective copper transport across plasma and endoplasmic reticulum membranes results in copper being unavailable for the synthesis of several copper containing enzymes, including PROTEIN-LYSINE 6-OXIDASE; CERULOPLASMIN; and SUPEROXIDE DISMUTASE. Pathologic changes include defects in arterial elastin, neuronal loss, and gliosis. (From Menkes, Textbook of Child Neurology, 5th ed, p125)
Identifier: DOID:1838
Synonyms: congenital hypocupremia; congenital hypocupremias; copper transport disease; kinky hair disease; kinky hair diseases; kinky hair syndrome
Parent terms: is a syndrome; is a hair disease; is a metal metabolism disorder; is a Metabolic Brain Diseases, Inborn; is a X-Linked Intellectual Developmental Disorders
